# negative regulation of inflammatory response to wounding

Organism: Danio rerio
Source: Gene Ontology annotations
Aspect: biological process
Evidence codes: IEA electronic annotation

Any process that stops, prevents, or reduces the frequency, rate or extent of the inflammatory response to wounding.

Genes annotated directly (1):
- extl3 (exostosin like glycosyltransferase 3): involved in, IEA

Identifier: GO:0106015
Parent terms: is a negative regulation of inflammatory response; is a regulation of inflammatory response to wounding; is a negative regulation of response to wounding
Regulates: negatively regulates inflammatory response to wounding
